microRNA set: CAGGAGA
Species: Mus musculus
Database: miEAA, miRBase Seed family mature

microRNAs (1):
mmu-miR-7050-5p
